# 4-hydroxybenzaldehyde dehydrogenase (NAD+) activity

Organism: Saccharomyces cerevisiae S288C
Source: Gene Ontology annotations
Aspect: molecular function
Evidence codes: IEA electronic annotation; IMP mutant phenotype; TAS traceable author statement

Catalysis of the reaction: 4-hydroxybenzaldehyde + NAD+ + H2O = 4-hydroxybenzoate + NADH + H+.

Genes annotated directly (1):
- HFD1 (hexadecenal dehydrogenase): enables, IMP PMID:27669165; IMP PMID:27693056; IMP (part of ubiquinone biosynthetic process) PMID:33862086; TAS; 1 more

Identifier: GO:0018484
Parent terms: is a aldehyde dehydrogenase (NAD+) activity
